INO80E (Homo sapiens): relations recorded in MSigDB transcription factor motif sets

INO80E has its expression controlled by ELK1; ETV7; GABPA; GABPB2.